# Central Retinal Artery Occlusion

Organism: Homo sapiens
Source: DisGeNET, all sources
Class: Disease or Syndrome

Score below 0.1, mostly text-mined (7):
F5 SERPINC1 COX8A LPA MTHFR PLAT C20orf181

UMLS: C0007688
